Gene list: Oropharyngeal disorders
Species: Homo sapiens
Database: Enrichr library DisGeNET
Set type: genes associated with a disease
Resource: https://www.disgenet.org

Genes (31):
ERBB2, CSE1L, NAE1, BRAF, AKT1, PIK3CA, FOSB, DSP, PCNA, TP53, PLCE1, JUNB, SERPINA13P, PCNA-AS1, ATP12A, SLPI, CTNND1, IL10, EGFR, EZH2, NUDT1, BSG, MIR9-3, NAT2, JUND,
COX5B, TNF, CDKN2A, JUN, FOS, PDLIM7
